# Positive Regulation of Epithelial Cell Differentiation (GO:0030858)

Organism: Homo sapiens
Source: Enrichr library GO Biological Process 2026
Set type: genes annotated to a Gene Ontology biological process
Resource: http://www.geneontology.org/

Genes (30):
ACVRL1 ATOH8 BAD BMP4 BTG1 CD24 DSG1 FGF2 FOXJ1 FOXN1 GDF2 IL13 IL20 KDF1 LHX1 LIF MESP1 NKX6-1 PAX2 PAX8 PROM1 RFX3 SFN SFRP4 SOX9
SULT2B1 TMEM100 TP73 VEZF1 WFDC2
